Bardet-Biedl syndrome 5
Xenopus laevis, Alliance of Genome Resources disease annotations

A Bardet-Biedl syndrome that has material basis in homozygous mutation in the BBS5 gene on chromosome 2q31.

Identifier: DOID:0110127
Synonyms: BBS5; BBS5-related condition
Parent terms: is a Bardet-Biedl syndrome
Evidence codes: IEA electronic annotation

Associated genes (1):
- bbs5.L (Bardet-Biedl syndrome 5 L homeolog): implicated via orthology, IEA based on BBS5 (Hsa)
